MLKL (mixed lineage kinase domain like pseudokinase)
Homo sapiens, KEA3, mentha library

Content: binding partners from mentha

Interacting proteins (18):
ANAPC11, CASP8, CDK1, GLG1, LRCH3, NDUFB7, PARP16, PITPNA, PSMB1, RAD18, RIPK1, RIPK3, S100A10, SNW1, SRA1, THOC3, TRAF2, ZNF281
